Organism: Mus musculus
Source: Alliance of Genome Resources disease annotations
Evidence codes: IEA electronic annotation

Associated genes (14):
- Smarcb1 (SWI/SNF related BAF chromatin remodeling complex subunit B1): marker via orthology, IEA based on SMARCB1 (Hsa)
- Ss18 (SS18, subunit of BAF chromatin remodeling complex): implicated via orthology, IEA based on SS18 (Hsa)
- Ssxa1 (SSX member A1): implicated via orthology, IEA based on SSX1 (Hsa)
- Ssxb1 (SSX member B1): implicated via orthology, IEA based on SSX1 (Hsa)
- Ssxb10 (SSX member B10): implicated via orthology, IEA based on SSX1 (Hsa)
- Ssxb13 (SSX member B13): implicated via orthology, IEA based on SSX1 (Hsa)
- Ssxb14 (SSX member B14): implicated via orthology, IEA based on SSX1 (Hsa)
- Ssxb15 (SSX member B15): implicated via orthology, IEA based on SSX1 (Hsa)
- Ssxb16 (SSX member B16): implicated via orthology, IEA based on SSX1 (Hsa)
- Ssxb3 (SSX member B3): implicated via orthology, IEA based on SSX1 (Hsa)
- Ssxb5 (SSX member B5): implicated via orthology, IEA based on SSX1 (Hsa)
- Ssxb6 (SSX member B6): implicated via orthology, IEA based on SSX1 (Hsa)
- Ssxb8 (SSX member B8): implicated via orthology, IEA based on SSX1 (Hsa)
- Ssxb9 (SSX member B9): implicated via orthology, IEA based on SSX1 (Hsa)

Disease: synovial sarcoma
A synovium cancer which develops in the synovial membrane of the joints.
Identifier: DOID:5485
Synonyms: synovial sarcomas; Synovioma; synoviomas
Parent terms: is a sarcoma; is a synovium cancer; is a Connective Tissue Neoplasms
